Organism: Homo sapiens
Source: Enrichr library Rummagene signatures
Set type: gene sets mined from supplementary tables of open-access papers
Resource: https://rummagene.com/

Labelled up (595):
AADACL2, ABCB9, ABHD17C, ACBD4, ACKR4, ACOT11, ACTA1, ACTC1, ACTG2, ACY3, ADAMTS16, ADAMTSL1, ADCK5, ADGRF1, ADGRG6, ADH1A, ADH1B, ADH1C, ADH4, ADTRP, AFDN, AGMAT, AGR2, AHNAK2, AKAP7,
ALDOB, ALLC, ALPG, ALPI, ALPP, AMACR, ANK2, AOC1, APOB, ARHGAP42, ARHGEF16, ARL14, ARMH1, ARR3, ASAH2, ASB5, ASPHD2, ATG16L1, ATP11B, AXIN2, BAG2, BAIAP2, BAIAP2L1, BCL2L14, BCL6B,
BDNF, BLTP3B, BMAL2, BOD1, BOD1L2, BPIFB1, BTC, CA10, CA9, CACNA1G, CALU, CAMK2N1, CAPN13, CAPZB, CARMIL2, CASQ2, CASZ1, CBX3, CCDC190, CCHCR1, CCL2, CCN6, CD109, CD55, CDC14B,
CDC14C, CDC42BPA, CDC42EP5, CDHR5, CDK11A, CDK11B, CDK6, CDKL1, CDR2L, CDX2, CEACAM1, CEACAM5, CEACAM6, CEACAM7, CEMIP, CENPV, CEP128, CEP152, CEP57L1, CFAP57, CHD9, CHML, CHPT1, CHRM3, CHRNB1,
CHST2, CIB2, CIDEC, CKAP4, CLDN11, CLDN18, CLDN2, CLMP, CLRN1, CNGB3, COL12A1, COL3A1, COPE, CORO2A, COX5B, COX6B2, CPD, CPLX3, CPXCR1, CTDSPL, CTNNA3, CTSE, CYBB, CYP11B1, CYP11B2,
CYP2C18, CYP2C19, CYP2C9, CYP2D6, CYP2D7, CYP2E1, CYP2S1, CYP3A43, CYP3A5, CYP4A11, CYP4A22, CYP4F3, DCN, DDC, DEPDC7, DES, DEUP1, DGCR6, DGCR6L, DHX34, DIO2, DMBT1, DNAH11, DQX1, DRC2,
DSE, ECE2, EDA, EFNA2, EFNB2, EGFR, ELOVL6, EN2, ENTPD5, ENTREP1, EPAS1, EPHA4, EPRS1, EPS8L1, EPS8L3, EPYC, ESPN, EVX1, EXTL3, EZR, FA2H, FAM135A, FAM151A, FAM3D, FBXO44,
FBXW10, FBXW10B, FBXW2, FERMT1, FGF7, FHIP2A, FNDC3B, FOXD1, FOXN1, FOXP1, FSCB, FST, FXYD3, GABRA1, GAD2, GALE, GALNT12, GALNT5, GALNT6, GATA5, GATAD2A, GINS4, GIP, GKN1, GKN2,
GLRX3, GMDS, GMIP, GNA11, GNAL, GOLM1, GPD2, GPHB5, GPR20, GPRC5A, GPSM2, GPX2, GREM2, GSG1, GSX2, GTF3C3, GYPA, GYPB, GYPE, H2AC25, H2AX, H2BC5, HBS1L, HDAC7, HELZ2,
HEPH, HINT1, HMGCS2, HNRNPD, HOXA13, HOXC12, HPGD, HRCT1, ID1, IFNLR1, IGFBP3, IL1RN, IL27RA, IRF4, IRS1, ITGA5, ITGA6, ITGA9, IYD, KCNK1, KCNK10, KCNN3, KCNN4, KCTD4, KDELR1,
KDM4D, KDM4E, KDM4F, KITLG, KIZ, KLF5, KLHL29, KLK10, KLK7, KNG1, KRT19, KRT20, KRT6A, KRT6B, KRT6C, KRT72, L2HGDH, LAMB3, LAMC2, LAMC3, LARP4, LDLRAD4, LHCGR, LIFR, LIMA1,
LIN28A, LIN7A, LIX1, LMNA, LMO7, LPP, LRRC1, LRRC19, LRRC23, LRRC31, LRRC72, LRRC8A, LTBP1, LTO1, MAB21L2, MAGEC2, MAGI1, MALL, MAN1A2, MAPK8IP3, MAT2B, MBNL1, MCU, MDM4, MEIS3,
MEIS3P1, MEIS3P2, METTL6, MFSD2A, MIA, MIGA2, MINDY2, MLF1, MMP20, MMP28, MNMIP1, MOGAT1, MPDU1, MRGPRX2, MRGPRX3, MRPL41, MS4A12, MSLN, MSMB, MSRB3, MST1R, MTMR11, MUC13, MUC2, MUC3A,
MUC3B, MUC5AC, MUCL3, MYB, MYH11, MYH3, MYLK3, MYO1H, MYOCD, N4BP2L1, NCS1, NDOR1, NDUFB7, NEGR1, NET1, NEU3, NEXN, NHS, NKAIN3, NKAIN4, NKX3-1, NLRP2, NLRP7, NMU, NOL12,
NPC1, NPR2, NPY2R, NQO1, NR1I2, NR6A1, NRP2, NT5E, NUTM1, NXPE3, NXPE4, NXPH1, NXPH2, OAZ3, ODAD2, ODAPH, OLIG2, OOSP2, OR10A4, OTULIN, P2RX2, PAPPA, PCK1, PCNP, PCSK5,
PDCD1, PDE10A, PDE4D, PDE5A, PDGFRA, PDLIM5, PERP, PHF20L1, PHLDA2, PHLDB2, PHOX2B, PHPT1, PHRF1, PIAS4, PICALM, PIK3R4, PIN1, PIRT, PLAAT5, PLCE1, PLEK2, PLEKHG6, PLN, PPP1R12B, PPP1R14C,
PPP2CA, PPP3CC, PREX2, PRKAG2, PRPF40B, PRR35, PRRG2, PRSS23, PSCA, PSG1, PSG3, PSG4, PSG6, PSG7, PSG8, PSG9, PSMA3, PTHLH, PTK6, PTK7, PTPN14, PTPN18, PTPRR, PTPRZ1, QTMAN,
RAB23, RAD51, RAPGEF5, RASGEF1B, RBM25, RBM26, RC3H2, REG4, RHBDL2, RNF126, RNF207, RPF1, RRP1, RSF1, RUNDC3B, S100A3, SALL4, SCIN, SDR16C5, SEPTIN8, SERHL, SERHL2, SERP2, SERPINB5, SETDB2,
SFN, SFTPC, SGCZ, SGIP1, SGMS2, SGPP2, SH3GLB2, SH3RF1, SH3RF2, SIPA1L1, SLC16A1, SLC22A3, SLC26A3, SLC27A4, SLC28A2, SLC29A2, SLC2A13, SLC35E4, SLC4A11, SLC4A7, SLC68A1, SLC6A13, SLC6A14, SLC6A8, SLC9A5,
SLCO4A1, SLIT3, SLITRK6, SLMAP, SMAD3, SMAGP, SMOC2, SNX8, SOS1, SOSTDC1, SPAG8, SPDEF, SPINK7, SPIRE2, SQSTM1, SRGAP3, SSH2, SSTR1, SSU72, SSX1, SSX2, SSX2B, SSX3, SSX4, SSX4B,
SSX5, SSX6P, SSX7, SSX8P, SSX9P, STAG1, STAT5B, STEAP1, STEAP1B, STOX1, STRIP2, STYK1, SULT1A1, SULT1A2, SULT1A3, SULT1A4, SULT1C2, SULT1E1, SYCP3, SYNPO2, SYTL2, SZT2, TACC2, TBATA, TBC1D16,
TBX3, TCEA1, TCF3, TENT5D, TET2, TFF1, TFRC, TGM4, THOP1, THSD4, TICRR, TIMM50, TM4SF5, TMC2, TMC7, TMEM182, TMEM184A, TMEM45B, TMEM47, TMEM72, TMLHE, TMPRSS11B, TMPRSS3, TNFAIP2, TOMM40L,
TP73, TPCN1, TPSG1, TRAPPC2, TRIM29, TRIM31, TRIM36, TRUB2, TSKS, TSPAN1, TTC23, TTC29, TUB, UBXN10, UGGT2, UGT1A1, UGT1A3, UGT1A4, UGT1A5, UNC13C, USP21, UVSSA, VAC14, VDAC1, VDAC3,
VSIG2, WFDC13, WRNIP1, XDH, XK, XRCC4, ZBED6, ZCCHC13, ZDHHC9, ZEB2, ZFAND4, ZFP41, ZNF287, ZNF398, ZNF471, ZNF592, ZNF703, ZNF704, ZNF771, ZSCAN4

Set: PMC9643577-Table2.XLSX-Up-female-Gene Symbol
Study: PMC9643577
